Organism: Vibrio natriegens ATCC 14048
Source: iModulonDB, dataset precise104
Method: independent component analysis of an RNA expression compendium
Expression variance explained: 0.95%

Member genes:
- metE (PN96_RS03895): 5-methyltetrahydropteroyltriglutamate--homocysteine S-methyltransferase [Amino acid transport and metabolism]
- thiC (PN96_RS13840): phosphomethylpyrimidine synthase ThiC [Coenzyme transport and metabolism]
- thiE (PN96_RS13845): thiamine phosphate synthase [Coenzyme transport and metabolism]
- thiF (PN96_RS13850): thiazole biosynthesis adenylyltransferase ThiF [Coenzyme transport and metabolism]
- thiS (PN96_RS13855): sulfur carrier protein ThiS [Coenzyme transport and metabolism]
- thiG (PN96_RS13860): thiazole synthase [Coenzyme transport and metabolism]
- thiH (PN96_RS13865): 2-iminoacetate synthase ThiH [Energy production and conversion]
- thiM (PN96_RS16895): hydroxyethylthiazole kinase [Coenzyme transport and metabolism]
- tenA (PN96_RS16900): thiaminase II [Transcription]
- thiY (PN96_RS16905): ABC transporter substrate-binding protein [Inorganic ion transport and metabolism]
- metE2 (PN96_RS19260): methionine synthase [Amino acid transport and metabolism]
- PN96_RS19265: DUF1852 domain-containing protein [Function unknown]

iModulon: MetR/TPP iModulon
Regulator: TPP
Function: Methionine biosynthesis
Category: Amino acid
Overlap with the known regulon: precision 75%, recall 56%
